# protein phosphatase type 2A complex

Organism: Candida tropicalis MYA-3404
Source: Gene Ontology annotations
Aspect: cellular component
Evidence codes: IEA electronic annotation

A protein complex that has protein serine/threonine phosphatase activity that is polycation-stimulated (PCS), being directly stimulated by protamine, polylysine, or histone H1; it constitutes a subclass of several enzymes activated by different histones and polylysine, and consists of catalytic, scaffolding, and regulatory subunits. The catalytic and scaffolding subunits form the core enzyme, and the holoenzyme also includes the regulatory subunit.

Genes annotated directly: part of, IEA (4):
- CDC55 (protein phosphatase 2A regulatory subunit)
- PPH21 (phosphoprotein phosphatase 2A catalytic subunit)
- RTS1 (protein phosphatase 2A regulatory subunit)
- TPD3 (protein phosphatase 2A structural subunit)

Identifier: GO:0000159
Synonyms: PP2A complex
Parent terms: is a protein serine/threonine phosphatase complex
